lissencephaly 8
Homo sapiens, Rat Genome Database disease ontology annotations

A lissencephaly characterized by delayed psychomotor development, intellectual disability with poor or absent speech, early-onset refractory seizures, and hypotonia that has material basis in homozygous or compound heterozygous mutation in the TMTC3 gene on chromosome 12q21.32.

Identifier: DOID:0112233
Synonyms: LIS8; TMTC3-RELATED CONDITION
Parent terms: is a lissencephaly; is a autosomal recessive disease
Evidence codes: IAGP association of genotype and phenotype

Genes annotated directly (1):
- TMTC3 (transmembrane O-mannosyltransferase targeting cadherins 3): IAGP from ClinVar; IAGP from OMIM; IAGP from ClinVar PMID:25741868; 2 more
